# chromatin remodeling

Organism: Nakaseomyces glabratus CBS 138
Source: Gene Ontology annotations
Aspect: biological process
Evidence codes: IEA electronic annotation

A dynamic process of chromatin reorganization resulting in changes to chromatin structure. These changes allow DNA metabolic processes such as transcriptional regulation, DNA recombination, DNA repair, and DNA replication.

Genes annotated directly: acts upstream of or within, IEA (10):
- ABF1 (DNA-binding protein ABF1)
- ACT1 (actin)
- ANC1
- CAGL0A00825g
- CAGL0E02805g
- CAGL0H00528g
- CAGL0I00968g
- CAGL0K04389g
- CAGL0L05412g
- CAGL0M03201g

Further genes annotated to more specific terms (42):
- ADA3
- BRE1 (E3 ubiquitin-protein ligase BRE1)
- BRE2 (Bre2p)
- CAGL0B03333g
- CAGL0C02541g
- CAGL0C03047g
- CAGL0D05786g
- CAGL0E02585g
- CAGL0F05621g
- CAGL0F08569g
- CAGL0G00528g
- CAGL0H04697g
- CAGL0J03696g
- CAGL0J08030g
- CAGL0K04543g
- CAGL0L04774g
- CAGL0L11352g
- CAGL0M02783g
- CHD1 (chromatin-remodeling ATPase CHD1)
- GCN5 (histone acetyltransferase GCN5)
- HDA1 (histone deacetylase HDA1)
- HHT1 (histone H3)
- HHT2 (histone H3)
- HHT3
- HOS2 (histone deacetylase HOS2)
- HSC82 (Hsp90 family chaperone HSC82)
- HST1 (HST1)
- HST2 (histone deacetylase HST2)
- RAD6 (E2 ubiquitin-conjugating protein RAD6)
- RIF1 (DNA-binding protein RIF1)
- RPB2 (DNA-directed RNA polymerase II subunit RPB2)
- RPD3 (histone deacetylase RPD3)
- SGF73 (deubiquitination module subunit SGF73)
- SIN3 (transcriptional regulator SIN3)
- SIR2 (SIR2)
- SIR3 (chromatin-silencing protein SIR3)
- SIR4 (chromatin-silencing protein SIR4)
- SNF2 (SWI/SNF catalytic subunit SNF2)
- STH1 (RSC chromatin remodeling complex ATPase subunit STH1)
- YDJ1 (type I HSP40 co-chaperone YDJ1)
- YKU70 (ATP-dependent DNA helicase YKU70)
- YKU80 (ATP-dependent DNA helicase YKU80)

Identifier: GO:0006338
Synonyms: chromatin modeling; chromatin modelling; chromatin remodelling
Parent terms: is a chromatin organization
Child terms with annotated genes: nucleosome organization (5); epigenetic regulation of gene expression (36); transcription elongation-coupled chromatin remodeling (3); DNA repair-dependent chromatin remodeling (2)
